FN3K
Homo sapiens, Harmonizome dataset Pathway Commons Protein-Protein Interactions

fructosamine 3 kinase. A high concentration of glucose can result in non-enzymatic oxidation of proteins by reaction of glucose and lysine residues (glycation). Proteins modified in this way, fructosamines, are less active or functional. This gene encodes an enzyme which catalyzes the phosphorylation of fructosamines which may result in deglycation. [provided by RefSeq, Feb 2012] (NCBI Entrez Gene Database, 64122)

Link: http://www.ncbi.nlm.nih.gov/gene/64122
Set type: interacting protein
Association: protein-protein associations from low-throughput or high-throughput protein-protein interaction data
Measurement: association by data aggregation

Genes (44):
- PPP2R5E (protein phosphatase 2 regulatory subunit B'epsilon)
- PDLIM5 (PDZ and LIM domain 5)
- PLCB2 (phospholipase C beta 2)
- NPM1 (nucleophosmin 1)
- JAK3 (Janus kinase 3)
- UBASH3A (ubiquitin associated and SH3 domain containing A)
- IRS4 (insulin receptor substrate 4)
- INSL6 (insulin like 6)
- MAP3K1 (mitogen-activated protein kinase kinase kinase 1)
- ALK (ALK receptor tyrosine kinase)
- SH3GL3 (SH3 domain containing GRB2 like 3, endophilin A3)
- EPHB3 (EPH receptor B3)
- LMNB1 (lamin B1)
- PIK3R2 (phosphoinositide-3-kinase regulatory subunit 2)
- KRT74 (keratin 74)
- MEP1B (meprin A subunit beta)
- KRT18 (keratin 18)
- ITK (IL2 inducible T cell kinase)
- DGKZ (diacylglycerol kinase zeta)
- IRF7 (interferon regulatory factor 7)
- RAB35 (RAB35, member RAS oncogene family)
- PTPRK (protein tyrosine phosphatase receptor type K)
- JAK2 (Janus kinase 2)
- EIF4B (eukaryotic translation initiation factor 4B)
- CDK13 (cyclin dependent kinase 13)
- MARK1 (microtubule affinity regulating kinase 1)
- MAPK8IP3 (mitogen-activated protein kinase 8 interacting protein 3)
- SOCS5 (suppressor of cytokine signaling 5)
- PLCG1 (phospholipase C gamma 1)
- STAT3 (signal transducer and activator of transcription 3)
- MAP3K5 (mitogen-activated protein kinase kinase kinase 5)
- EPHA1 (EPH receptor A1)
- MYLK (myosin light chain kinase)
- SMC6 (structural maintenance of chromosomes 6)
- MAP2K7 (mitogen-activated protein kinase kinase 7)
- MTIF2 (mitochondrial translational initiation factor 2)
- ITPR3 (inositol 1,4,5-trisphosphate receptor type 3)
- RAD17 (RAD17 checkpoint clamp loader component)
- SOCS1 (suppressor of cytokine signaling 1)
- MAP2K4 (mitogen-activated protein kinase kinase 4)
- ARHGAP9 (Rho GTPase activating protein 9)
- GAK (cyclin G associated kinase)
- PDX1 (pancreatic and duodenal homeobox 1)
- CENPF (centromere protein F)
